neurohypophyseal hormone activity
Xenopus laevis, Gene Ontology annotations

The action characteristic of a neurohypophyseal hormone, any of a family of structurally and functionally related nonapeptides that are synthesized as part of a larger precursor molecule comprising a signal peptide, the nonapeptide hormone, and a neurophysin.

Identifier: GO:0005185
Synonyms: neurohypophysial hormone activity
Parent terms: is a neuropeptide hormone activity
Aspect: molecular function
Evidence codes: IEA electronic annotation

Genes annotated directly: enables, IEA (4):
- oxt.S (oxytocin/neurophysin I prepropeptide S homeolog)
- oxt.L (oxytocin/neurophysin I prepropeptide L homeolog)
- avp.L (arginine vasopressin L homeolog)
- avp.S (arginine vasopressin S homeolog)
